microRNA set: DUOXA1
Species: Homo sapiens
Database: miEAA, miRTarBase mature

microRNAs (1):
- hsa-miR-335-5p
